microRNA set: GO0043304 regulation of mast cell degranulation
Species: Mus musculus
Database: miEAA, miRWalk GO mature

microRNAs (2):
mmu-miR-223-3p mmu-miR-362-5p
